# Intellectual Developmental Disorder with Autism and Dysmorphic Facies

Organism: Rattus norvegicus
Source: Rat Genome Database disease ontology annotations
Evidence codes: ISO sequence orthology

An autosomal recessive neurodevelopmental disorder characterized by moderate to severely impaired cognitive development associated with behavioral abnormalities, including autism spectrum disorder. Caused by homozygous mutation in the PDZD8 on chromosome 10q25.

Genes annotated directly (1):
- Pdzd8 (PDZ domain containing 8): ISO from OMIM; ISO from ClinVar PMID:25741868

Identifier: DOID:9003701
Synonyms: IDDADF
Parent terms: is a intellectual disability; is a autistic disorder; is a Facies
